Organism: Xenopus laevis
Source: Gene Ontology annotations
Aspect: biological process
Evidence codes: IEA electronic annotation; ISS sequence or structural similarity

Genes annotated directly (4):
- brcc3.L (BRCA1/BRCA2-containing complex subunit 3 L homeolog): acts upstream of or within, ISS
- lats2.L (large tumor suppressor kinase 2 L homeolog): acts upstream of or within, IEA
- lats2.S (large tumor suppressor kinase 2 S homeolog): acts upstream of or within, IEA
- mapk8.L (mitogen-activated protein kinase 8 L homeolog): acts upstream of or within, ISS

GO term: positive regulation of NLRP3 inflammasome complex assembly
Any process that activates or increases the frequency, rate or extent of NLRP3 inflammasome complex assembly.
Identifier: GO:1900227
Synonyms: activation of NALP3 inflammasome complex assembly; positive regulation of NALP3 inflammasome complex assembly; up regulation of NALP3 inflammasome complex assembly; up regulation of NLRP3 inflammasome complex assembly; up-regulation of NALP3 inflammasome complex assembly; up-regulation of NLRP3 inflammasome complex assembly
Parent terms: is a positive regulation of protein-containing complex assembly; is a regulation of NLRP3 inflammasome complex assembly; part of positive regulation of inflammasome-mediated signaling pathway
Regulates: positively regulates NLRP3 inflammasome complex assembly
